# Eye-adipocyte

Organism: Homo sapiens
Source: Harmonizome dataset Tabula Sapiens Gene-Cell Associations
Set type: cell type
Association: gene-cell type associations by differential expression of gene across cell types
Measurement: gene expression by RNA-seq

adipocyte from eye associated with CL_0000448 (Tabula Sapiens)

Genes (100):
- ACSBG1 (acyl-CoA synthetase bubblegum family member 1)
- ELOVL3 (ELOVL fatty acid elongase 3)
- FAR2 (fatty acyl-CoA reductase 2)
- ACSM6 (acyl-CoA synthetase medium chain family member 6)
- CIDEA (cell death inducing DFFA like effector a)
- GLYATL2 (glycine-N-acyltransferase like 2)
- DGAT2 (diacylglycerol O-acyltransferase 2)
- SCD (stearoyl-CoA desaturase)
- KRT79 (keratin 79)
- PNPLA5 (patatin like domain 5, triacylglycerol lipase)
- AWAT2 (acyl-CoA wax alcohol acyltransferase 2)
- THRSP (thyroid hormone responsive)
- GABRA4 (gamma-aminobutyric acid type A receptor subunit alpha4)
- AADACL4 (arylacetamide deacetylase like 4)
- GAL (galanin and GMAP prepropeptide)
- PNPLA3 (patatin like domain 3, 1-acylglycerol-3-phosphate O-acyltransferase)
- ZNF726 (zinc finger protein 726)
- ABHD12B (abhydrolase domain containing 12B)
- BRI3BP (BRI3 binding protein)
- HSD3B1 (hydroxy-delta-5-steroid dehydrogenase, 3 beta- and steroid delta-isomerase 1)
- SEC14L4 (SEC14 like lipid binding 4)
- GOLGA6A (golgin A6 family member A)
- APMAP (adipocyte plasma membrane associated protein)
- MANEAL (mannosidase endo-alpha like)
- CLSTN3 (calsyntenin 3)
- FABP7 (fatty acid binding protein 7)
- HACD2 (3-hydroxyacyl-CoA dehydratase 2)
- ADGRB1 (adhesion G protein-coupled receptor B1)
- PNLIPRP3 (pancreatic lipase related protein 3)
- TMEM229B (transmembrane protein 229B)
- SOAT1 (sterol O-acyltransferase 1)
- AWAT1 (acyl-CoA wax alcohol acyltransferase 1)
- PXMP4 (peroxisomal membrane protein 4)
- MOSPD2 (motile sperm domain containing 2)
- GLDC (glycine decarboxylase)
- ABCC11 (ATP binding cassette subfamily C member 11)
- ZNF730 (zinc finger protein 730)
- SCARB1 (scavenger receptor class B member 1)
- PSAPL1 (prosaposin like 1)
- CRYBB2 (crystallin beta B2)
- FDPS (farnesyl diphosphate synthase)
- DHCR24 (24-dehydrocholesterol reductase)
- CRAT (carnitine O-acetyltransferase)
- ABHD6 (abhydrolase domain containing 6, acylglycerol lipase)
- ELOVL4 (ELOVL fatty acid elongase 4)
- MVD (mevalonate diphosphate decarboxylase)
- AACS (acetoacetyl-CoA synthetase)
- TMEM275 (transmembrane protein 275)
- ZNF117 (zinc finger protein 117)
- AXDND1 (axonemal dynein light chain domain containing 1)
- HMGCS1 (3-hydroxy-3-methylglutaryl-CoA synthase 1)
- SLC16A7 (solute carrier family 16 member 7)
- LZTS1 (leucine zipper tumor suppressor 1)
- ACER1 (alkaline ceramidase 1)
- DHCR7 (7-dehydrocholesterol reductase)
- ACSL3 (acyl-CoA synthetase long chain family member 3)
- ENTPD2 (ectonucleoside triphosphate diphosphohydrolase 2)
- USP6 (ubiquitin specific peptidase 6)
- ERMP1 (endoplasmic reticulum metallopeptidase 1)
- RDH12 (retinol dehydrogenase 12)
- IRX6 (iroquois homeobox 6)
- ERV3-1 (endogenous retrovirus group 3 member 1, envelope)
- CLMP (CXADR like cell adhesion molecule)
- ACSS2 (acyl-CoA synthetase short chain family member 2)
- ELOVL1 (ELOVL fatty acid elongase 1)
- SAPCD2 (suppressor APC domain containing 2)
- HMGCR (3-hydroxy-3-methylglutaryl-CoA reductase)
- PEX11A (peroxisomal biogenesis factor 11 alpha)
- FTMT (ferritin mitochondrial)
- NKPD1 (NTPase KAP family P-loop domain containing 1)
- TMEM91 (transmembrane protein 91)
- ZNF43 (zinc finger protein 43)
- HSD17B2 (hydroxysteroid 17-beta dehydrogenase 2)
- MSMO1 (methylsterol monooxygenase 1)
- CERS4 (ceramide synthase 4)
- MGLL (monoglyceride lipase)
- UBE2QL1 (ubiquitin conjugating enzyme E2 QL1)
- MTCL3 (MTCL family member 3)
- HSD17B12 (hydroxysteroid 17-beta dehydrogenase 12)
- NXPH4 (neurexophilin 4)
- TMEM254 (transmembrane protein 254)
- MCOLN3 (mucolipin TRP cation channel 3)
- ACLY (ATP citrate lyase)
- NNAT (neuronatin)
- PLIN5 (perilipin 5)
- ZNF492 (zinc finger protein 492)
- GAS2 (growth arrest specific 2)
- CYP4F22 (cytochrome P450 family 4 subfamily F member 22)
- DACH1 (dachshund family transcription factor 1)
- FOXM1 (forkhead box M1)
- SLC25A35 (solute carrier family 25 member 35)
- AGPAT1 (1-acylglycerol-3-phosphate O-acyltransferase 1)
- MAPK8IP2 (mitogen-activated protein kinase 8 interacting protein 2)
- MOCOS (molybdenum cofactor sulfurase)
- SECISBP2L (SECIS binding protein 2 like)
- FASN (fatty acid synthase)
- HSD11B1 (hydroxysteroid 11-beta dehydrogenase 1)
- PLIN4 (perilipin 4)
- FAM227A (family with sequence similarity 227 member A)
- ADTRP (androgen dependent TFPI regulating protein)
